# generalized severe epidermolysis bullosa simplex 1A

Organism: Xenopus tropicalis
Source: Alliance of Genome Resources disease annotations
Evidence codes: IEA electronic annotation

An epidermolysis bullosa simplex characterized by generalized non-scarring skin blistering that often occurs in clusters, progressive hyperkeratosis of the palms and soles, clumping of keratin filaments in basal epidermal cells and that has material basis in mutation in the Keratin 14 (KRT14) gene on chromosome 17q21 either the KRT5 or KRT14 genes. This is the most severe of the epidermolysis bullosa simplex types and may result in neonatal or infant lethality in some cases.

Associated genes (3):
- krt78.9 (keratin 78, gene 9): implicated via orthology, IEA based on KRT5 (Hsa), Krt5 (Mmu)
- krt61 (keratin 61): implicated via orthology, IEA based on KRT5 (Hsa), Krt5 (Mmu)
- krt17 (keratin 17): implicated via orthology, IEA based on KRT14 (Hsa), Krt14 (Mmu)

Identifier: DOID:0060735
Synonyms: EBS1A; EBS-DM; EBSDM; EBS-gen sev; epidermolysis bullosa herpetiformis Dowling-Meara; epidermolysis bullosa herpetiformis Dowling-Meara type
Parent terms: is a autosomal dominant disease; is a epidermolysis bullosa simplex
